Organism: Mus musculus
Source: Enrichr library MGI Mammalian Phenotype 2017
Set type: genes associated with a phenotype

Genes (39):
- Ank1 (ankyrin 1, erythroid)
- Appl2 (adaptor protein, phosphotyrosine interaction, PH domain and leucine zipper containing 2)
- Atp6v0d1 (ATPase, H+ transporting, lysosomal V0 subunit D1)
- Cp (ceruloplasmin)
- Crlf3 (cytokine receptor-like factor 3)
- Eif2b5 (eukaryotic translation initiation factor 2B, subunit 5 epsilon)
- Eps15 (EGFR pathway substrate 15)
- Exoc6 (exocyst complex component 6)
- Trf (transferrin)
- Fbxo9 (F-box protein 9)
- Ghrhr (growth hormone releasing hormone receptor)
- Gprc5c (G protein-coupled receptor, family C, group 5, member C)
- Hapln1 (hyaluronan and proteoglycan link protein 1)
- Hbb (hemoglobin beta chain complex)
- Hprt1 (hypoxanthine phosphoribosyltransferase 1)
- Ireb2 (iron responsive element binding protein 2)
- Kitl (kit ligand)
- Lgmn (legumain)
- Myo1c (myosin IC)
- Ncald (neurocalcin delta)
- Nfkb1 (nuclear factor of kappa light polypeptide gene enhancer in B cells 1, p105)
- Pacsin2 (protein kinase C and casein kinase substrate in neurons 2)
- Ppp1r15b (protein phosphatase 1, regulatory subunit 15B)
- Prkab1 (protein kinase, AMP-activated, beta 1 non-catalytic subunit)
- Prkag1 (protein kinase, AMP-activated, gamma 1 non-catalytic subunit)
- RHCE
- Rnf10 (ring finger protein 10)
- Rpsa (ribosomal protein SA)
- Sh3tc2 (SH3 domain and tetratricopeptide repeats 2)
- Slc11a2 (solute carrier family 11 (proton-coupled divalent metal ion transporters), member 2)
- Sparc (secreted acidic cysteine rich glycoprotein)
- Spta1 (spectrin alpha, erythrocytic 1)
- Steap3 (STEAP family member 3)
- Tal1 (T cell acute lymphocytic leukemia 1)
- Tmprss6 (transmembrane serine protease 6)
- Tpi1 (triosephosphate isomerase 1)
- Trpc2 (transient receptor potential cation channel, subfamily C, member 2)
- Usp12 (ubiquitin specific peptidase 12)
- ZNF275

Gene set: MP:0005642 decreased mean corpuscular hemoglobin concentration
